Organism: Homo sapiens
Source: Enrichr library GlyGen Glycosylated Proteins 2022
Set type: proteins carrying a glycan
Resource: https://www.glygen.org/

Genes (37):
GUSB, CEACAM6, CD63, DPP7, NOMO2, HEXA, PCYOX1, COL2A1, LAMC1, AFM, GGH, RBP2, LAMP2, PLOD2, MUC5B, TFRC, PLOD3, ASAH1, CSPG4, NOMO1, C4B, ACP2, C4A, BTD, NCSTN,
SERPINH1, HPX, BCHE, FKBP10, HYOU1, PLOD1, ATRN, LGALS3BP, LAMP1, APOB, H6PD, LAMA5

Gene list: G62765YT
